Pathway: Pyridoxine Dependency with Seizures
Species: Rattus norvegicus
Database: SMPDB, Enrichment Map gene sets
Identifier: SMP0000571
Note: members projected from human orthologs

Genes (13):
Aadat, Aass, Acat1, Aldh7a1, Dhtkd1, Dld, Dlst, Echs1, Gcdh, Hadh, Pipox, Slc25a2, Slc7a2
